Organism: Mus musculus
Source: TISSUES (Jensen lab), knowledge channel; confidence from 1 to 5
Aspect: BrendaTissueOBO

Genes annotated directly: confidence 4, UniProtKB-RC (5):
- Mcf2l (mcf.2 transforming sequence-like)
- Socs1 (suppressor of cytokine signaling 1)
- Tbc1d8 (TBC1 domain family, member 8)
- Coro1a (coronin, actin binding protein 1A)
- Nedd9

Further genes annotated to more specific terms (92):
- A3galt2 (alpha 1,3-galactosyltransferase 2)
- Alyref (Aly/REF export factor)
- Ank1 (ankyrin 1, erythroid)
- Apip (APAF1 interacting protein)
- Arhgap23 (Rho GTPase activating protein 23)
- Bcl2l1 (BCL2-like 1)
- Bid (BH3 interacting domain death agonist)
- Ccr10 (C-C motif chemokine receptor 10)
- Cd47 (CD47 antigen (Rh-related antigen, integrin-associated signal transducer))
- Cd5 (CD5 antigen)
- Cd6 (CD6 antigen)
- Cmtm8 (CKLF-like MARVEL transmembrane domain containing 8)
- Crlf2 (cytokine receptor-like factor 2)
- Cxcr4 (C-X-C motif chemokine receptor 4)
- Cysltr1 (cysteinyl leukotriene receptor 1)
- Dido1 (death inducer-obliterator 1)
- Dmtn (dematin actin binding protein)
- Fbxl20 (F-box and leucine-rich repeat protein 20)
- Fcamr (Fc receptor, IgA, IgM, high affinity)
- Fgl2 (fibrinogen-like protein 2)
- Fig4 (FIG4 phosphoinositide 5-phosphatase)
- Fmnl1 (formin-like 1)
- Fpr3 (formyl peptide receptor 3)
- Fyn (Fyn proto-oncogene, Src family tyrosine kinase)
- Gata1 (GATA binding protein 1)
- Gimap5 (GTPase, IMAP family member 5)
- Glg1 (golgi apparatus protein 1)
- Gp6 (glycoprotein 6 platelet)
- Gpr65 (G-protein coupled receptor 65)
- Gpx1 (glutathione peroxidase 1)
- Grb2 (growth factor receptor bound protein 2)
- Gzme (granzyme E)
- Gzmf (granzyme F)
- Gzmg (granzyme G)
- Hba-x (hemoglobin X, alpha-like embryonic chain in Hba complex)
- Hcls1
- Icosl (icos ligand)
- Ikbkg (inhibitor of kappaB kinase gamma)
- Il23a (interleukin 23, alpha subunit p19)
- Il9r (interleukin 9 receptor)
- Iqgap1 (IQ motif containing GTPase activating protein 1)
- Itk
- Lat (linker for activation of T cells)
- Lrp10 (low-density lipoprotein receptor-related protein 10)
- Lsp1 (lymphocyte specific 1)
- Map2k1 (mitogen-activated protein kinase kinase 1)
- Map2k2 (mitogen-activated protein kinase kinase 2)
- Map4k1 (mitogen-activated protein kinase kinase kinase kinase 1)
- Mapk3 (mitogen-activated protein kinase 3)
- Mapk8 (mitogen-activated protein kinase 8)
- Mapk9 (mitogen-activated protein kinase 9)
- Mtcp1
- Myl10 (myosin, light chain 10, regulatory)
- Naa10 (N(alpha)-acetyltransferase 10, NatA catalytic subunit)
- Nampt (nicotinamide phosphoribosyltransferase)
- Nup160 (nucleoporin 160)
- Pcna
- Pear1 (platelet endothelial aggregation receptor 1)
- Penk (preproenkephalin)
- Pick1 (protein interacting with C kinase 1)
- Pik3cd (phosphatidylinositol-4,5-bisphosphate 3-kinase catalytic subunit delta)
- Pkhd1l1 (polycystic kidney and hepatic disease 1-like 1)
- Plcg1 (phospholipase C, gamma 1)
- Pnliprp2 (pancreatic lipase-related protein 2)
- Pou2f2 (POU domain, class 2, transcription factor 2)
- Ppp2r2d (protein phosphatase 2, regulatory subunit B, delta)
- Ppp2r5c (protein phosphatase 2, regulatory subunit B', gamma)
- Prmt1 (protein arginine N-methyltransferase 1)
- Psmb8 (proteasome (prosome, macropain) subunit, beta type 8 (large multifunctional peptidase 7))
- Ptprc (protein tyrosine phosphatase receptor type C)
- Rassf5 (Ras association (RalGDS/AF-6) domain family member 5)
- Rfxank (regulatory factor X-associated ankyrin-containing protein)
- Sh3glb1 (SH3-domain GRB2-like B1 (endophilin))
- Skap2 (src family associated phosphoprotein 2)
- Snrpc (U1 small nuclear ribonucleoprotein C)
- Stam (signal transducing adaptor molecule (SH3 domain and ITAM motif) 1)
- Tespa1 (thymocyte expressed, positive selection associated 1)
- Tfam (transcription factor A, mitochondrial)
- Tgtp1
- Tgtp2
- Themis (thymocyte selection associated)
- Tmed1 (transmembrane p24 trafficking protein 1)
- Tnfsf8 (tumor necrosis factor (ligand) superfamily, member 8)
- Tnfsf9 (tumor necrosis factor (ligand) superfamily, member 9)
- Traip (TRAF-interacting protein)
- Txnrd2 (thioredoxin reductase 2)
- Ubash3b (ubiquitin associated and SH3 domain containing, B)
- Ube2o (ubiquitin-conjugating enzyme E2O)
- Ube4b (ubiquitination factor E4B)
- Uhrf1 (ubiquitin-like, containing PHD and RING finger domains, 1)
- Wdr12 (WD repeat domain 12)
- Zfp598 (zinc finger protein 598)

Term: hematopoietic cell
A blood cell.
Identifier: BTO:0000574
Parent terms: part of blood
Child terms with annotated genes: erythrocyte (5); leukocyte (83); mononuclear cell (3); phagocyte (4); marrow cell (6); erythroid cell (1)
